Paganini-Miozzo syndrome
Drosophila melanogaster, Alliance of Genome Resources disease annotations

A syndromic X-linked intellectual disability characterized by global developmental delay, impaired intellectual development, high myopia, and mild dysmorphic facial features that has material basis in hemizygous mutation in the HS6ST2 gene on chromosome Xq26.2.

Identifier: DOID:0111843
Synonyms: HS6ST2-RELATED CONDITION; MENTAL RETARDATION, X-LINKED, SYNDROMIC, PAGANINI-MIOZZO TYPE; MRXSPM
Parent terms: is a syndromic X-linked intellectual disability; is a X-linked recessive disease; is a syndrome
Evidence codes: IEA electronic annotation

Associated genes (1):
- Hs6st (Heparan sulfate 6-O-sulfotransferase): implicated via orthology, IEA based on HS6ST2 (Hsa)
